Psmb11
Mus musculus, miEAA, miRTarBase mature

microRNAs (26):
mmu-miR-10a-5p, mmu-miR-10b-5p, mmu-miR-1195, mmu-miR-125a-3p, mmu-miR-129-1-3p, mmu-miR-129-2-3p, mmu-miR-1896, mmu-miR-24-3p, mmu-miR-298-5p, mmu-miR-3064-5p, mmu-miR-3082-5p, mmu-miR-3085-3p, mmu-miR-3087-3p, mmu-miR-3089-5p, mmu-miR-3092-3p, mmu-miR-3106-5p, mmu-miR-324-3p, mmu-miR-335-3p, mmu-miR-339-5p, mmu-miR-3470b, mmu-miR-3471, mmu-miR-370-3p, mmu-miR-5113, mmu-miR-5125, mmu-miR-706,
mmu-miR-709
